negative regulation of membrane invagination
Rattus norvegicus, Gene Ontology annotations

Any process that stops, prevents or reduces the frequency, rate or extent of membrane invagination.

Identifier: GO:1905154
Synonyms: down regulation of membrane invagination; down-regulation of membrane invagination; downregulation of membrane invagination
Parent terms: is a negative regulation of cellular component organization; is a regulation of membrane invagination
Regulates: negatively regulates membrane invagination
Child terms with annotated genes: negative regulation of phagocytosis, engulfment (2)
Aspect: biological process
Evidence codes: IMP mutant phenotype

Genes annotated directly (1):
- Syt11 (synaptotagmin 11): involved in, IMP (occurs in neuron; occurs in dorsal root ganglion; part of negative regulation of clathrin-dependent endocytosis) PMID:26589353

Further genes annotated to more specific terms (2):
Cd300a, Siglece
